resistance to chemicals: decreased (thiabendazole)
Saccharomyces cerevisiae S288C, Saccharomyces Genome Database phenotype annotations

Parent terms: is a resistance to chemicals: decreased

Genes whose perturbation gives this phenotype (20):
- ATG11 (autophagy protein ATG11): null, classical genetics, hypersensitive to microtubule depolymerizing drug thiabendazole PMID:40173187
- BIT61 (Bit61p): null, large-scale survey PMID:10407277
- CCR4 (CCR4-NOT core exoribonuclease subunit CCR4): null, classical genetics PMID:12395202
- CCT6 (chaperonin-containing T-complex subunit CCT6): conditional, classical genetics, permissive temperature (30°C), supersensitive at 30 and 37 deg C PMID:9409825; conditional, classical genetics, elevated temperature (37°C), sensitive at 37 deg C PMID:9409825; reduction of function, classical genetics, reduced temperature (15°C), sensitive at reduced and elevated temperature PMID:9409825; 11 more
- CDC73 (Cdc73p): null, classical genetics PMID:12395202
- CTR9 (Ctr9p): null, classical genetics PMID:12395202
- HPR1 (Hpr1p): null, classical genetics PMID:12395202
- MDM20 (Mdm20p): null, classical genetics PMID:12783868
- MTQ2 (S-adenosylmethionine-dependent methyltransferase): null, classical genetics PMID:16321977
- NAT3 (peptide alpha-N-acetyltransferase complex B subunit NAT3): null, classical genetics PMID:12783868
- PAF1 (Paf1p): null, classical genetics PMID:12395202
- PAP2 (non-canonical poly(A) polymerase PAP2): null, classical genetics PMID:8647385
- RPB9 (DNA-directed RNA polymerase II core subunit RPB9): null, classical genetics PMID:12395202
- RTF1 (RNA polymerase-associated protein): null, classical genetics PMID:12395202
- RTT101 (cullin RTT101): null, large-scale survey PMID:10407277
- RTT106 (Rtt106p): null, large-scale survey PMID:10407277
- SRB5 (Srb5p): null, classical genetics PMID:12395202
- STH1 (RSC chromatin remodeling complex ATPase subunit STH1): conditional, classical genetics PMID:20110349
- SWI6 (transcriptional regulator SWI6): null, classical genetics PMID:22037179
- TCP1 (chaperonin-containing T-complex alpha subunit TCP1): conditional, classical genetics, reduced temperature (15°C), supersensitive at reduced temperature PMID:9409825; conditional, classical genetics, permissive temperature (30°C), supersensitive PMID:9409825; conditional, classical genetics, semipermissive temperature (23°C), fail to form colonies at concentrations in excess of 12.5 µg/ml compared to 30 µg/ml for wt PMID:1901944
